Set: Demyelinating Disease Of Central Nervous System
Species: Homo sapiens
Database: Harmonizome dataset DisGeNET Gene-Disease Associations
Link: https://www.disgenet.org/browser/0/1/0/C0011302
Set type: disease
Association: gene-disease associations curated from genetic association studies
Measurement: genetic association by data aggregation from genome-wide association and other genetic association studies

Genes (8):
- AQP4 (aquaporin 4)
- IFNB1 (interferon beta 1)
- IL17A (interleukin 17A)
- ENTPD1 (ectonucleoside triphosphate diphosphohydrolase 1)
- MOG (myelin oligodendrocyte glycoprotein)
- TNF (tumor necrosis factor)
- IL2RA (interleukin 2 receptor subunit alpha)
- KLK6 (kallikrein related peptidase 6)
